Organism: Macaca mulatta
Source: Gene Ontology annotations
Aspect: molecular function
Evidence codes: IBA biological aspect of ancestor; IEA electronic annotation

Genes annotated directly (3):
- FFAR1 (free fatty acid receptor 1): enables, IBA; IEA
- GPR31 (G protein-coupled receptor 31): enables, IBA
- GPR174 (G protein-coupled receptor 174): enables, IEA

Further genes annotated to more specific terms (15):
GPR3, GPR6, H9H2Q7, LPAR1, LPAR2, LPAR3, LPAR4, NCLN, S1PR1, S1PR2, S1PR3, S1PR4, S1PR5, SPHK1, SPHK2

GO term: bioactive lipid receptor activity
Combining with a bioactive lipid and transmitting the signal across the membrane by activating an associated G-protein; promotes the exchange of GDP for GTP on the alpha subunit of a heterotrimeric G-protein complex. A bioactive lipid is a lipid for which changes in lipid levels result in functional consequences in a variety of cellular processes.
Identifier: GO:0045125
Parent terms: is a G protein-coupled receptor activity
Child terms with annotated genes: sphingosine-1-phosphate receptor activity (10); lysophosphatidic acid receptor activity (5)
